fatty acid homeostasis
Gallus gallus, Gene Ontology annotations

Any process involved in the maintenance of an internal steady state of fatty acid within an organism or cell.

Identifier: GO:0055089
Parent terms: is a lipid homeostasis
Aspect: biological process
Evidence codes: IEA electronic annotation; IMP mutant phenotype

Genes annotated directly (1):
- EXFABP (extracellular fatty acid-binding protein): involved in, IMP PMID:15455366

Genes annotated directly: involved in, IEA (4):
- DGAT2 (diacylglycerol O-acyltransferase 2)
- ENPP7 (ectonucleotide pyrophosphatase/phosphodiesterase 7)
- POLD1 (DNA polymerase delta 1, catalytic subunit)
- SIRT1 (sirtuin 1)
